# postganglionic parasympathetic fiber development

Organism: Homo sapiens
Source: Gene Ontology annotations
Aspect: biological process
Evidence codes: IEA electronic annotation; ISS sequence or structural similarity

The process whose specific outcome is the progression of the postganglionic portion of the parasympathetic fiber over time, from its formation to the mature structure. The parasympathetic fiber is one of the two divisions of the vertebrate autonomic nervous system. Parasympathetic nerves emerge cranially as pre ganglionic fibers from oculomotor, facial, glossopharyngeal and vagus and from the sacral region of the spinal cord. Most neurons are cholinergic and responses are mediated by muscarinic receptors. The parasympathetic system innervates, for example: salivary glands, thoracic and abdominal viscera, bladder and genitalia.

Genes annotated directly (1):
- GDNF (glial cell derived neurotrophic factor): involved in, ISS; IEA

Identifier: GO:0021784
Parent terms: is a autonomic nervous system development; part of peripheral nervous system development; part of parasympathetic nervous system development
